PMC8724844-bt-30-1-98-supple2.xlsx-Hallmark pathways-MAP2K3 MAP2K3
Homo sapiens, Enrichr library Rummagene kinases

Study: PMC8724844
Set type: gene sets mined from supplementary tables of open-access papers
Resource: https://rummagene.com/

Genes (35):
- ANXA4 (annexin A4)
- BEST1 (bestrophin 1)
- BMP2K (BMP2 inducible kinase)
- CCNF (cyclin F)
- CLDN16 (claudin 16)
- COQ3 (coenzyme Q3, methyltransferase)
- CPOX (coproporphyrinogen oxidase)
- CTH (cystathionine gamma-lyase)
- DDIT4 (DNA damage inducible transcript 4)
- DDT (D-dopachrome tautomerase)
- DDTL (D-dopachrome tautomerase like)
- DHX58 (DExH-box helicase 58)
- EEF2 (eukaryotic translation elongation factor 2)
- FARP1 (FERM, ARH/RhoGEF and pleckstrin domain protein 1)
- GATA1 (GATA binding protein 1)
- GOT2 (glutamic-oxaloacetic transaminase 2)
- HBEGF (heparin binding EGF like growth factor)
- IDE (insulin degrading enzyme)
- IL16 (interleukin 16)
- KLF4 (KLF transcription factor 4)
- KLF6 (KLF transcription factor 6)
- MEF2A (myocyte enhancer factor 2A)
- MICOS10-NBL1 (MICOS10-NBL1 readthrough)
- MID1IP1 (MID1 interacting protein 1)
- NBL1 (NBL1, DAN family BMP antagonist)
- PARP2 (poly(ADP-ribose) polymerase 2)
- PCLO (piccolo presynaptic cytomatrix protein)
- RAC1 (Rac family small GTPase 1)
- RAD52 (RAD52 DNA repair protein)
- RNASEH2A (ribonuclease H2 subunit A)
- SDC4 (syndecan 4)
- SOAT2 (sterol O-acyltransferase 2)
- TENT4A (terminal nucleotidyltransferase 4A)
- TOMM70 (translocase of outer mitochondrial membrane 70)
- TRAF1 (TNF receptor associated factor 1)
